Organism: Homo sapiens
Source: CellMarker 2.0
Tissue: Skin
Condition: Melanoma

Marker genes (1):
- ITGAE (integrin subunit alpha E): reported as CD103; review (PMID 33277626)

Cell type: Tissue resident memory T(TRM) cell, Skin, Melanoma
Papers: Applying high-dimensional single-cell technologies to the analysis of cancer immunotherapy . Nature reviews. Clinical oncology 2020 (PMID 33277626)
